Organism: Saccharomyces cerevisiae S288C
Source: Gene Ontology annotations
Aspect: biological process
Evidence codes: IMP mutant phenotype

Genes annotated directly (1):
- DGK1 (diacylglycerol kinase): involved in, IMP PMID:32058036

GO term: regulation of isopentenyl diphosphate biosynthetic process, mevalonate pathway
Any process that modulates the frequency, rate or extent of isopentenyl diphosphate biosynthetic process, mevalonate pathway.
Identifier: GO:2001210
Synonyms: regulation of Ac-MVA pathway; regulation of acetate-mevalonate pathway; regulation of isopentenyl diphosphate anabolism, mevalonate pathway; regulation of isopentenyl diphosphate formation, mevalonate pathway; regulation of isopentenyl diphosphate synthesis, mevalonate pathway
Parent terms: is a regulation of nucleobase-containing compound metabolic process; is a regulation of sulfur metabolic process; is a regulation of small molecule metabolic process; is a regulation of phospholipid biosynthetic process
Regulates: regulates isopentenyl diphosphate biosynthetic process, mevalonate pathway
